nicotinamide-nucleotide adenylyltransferase activity
Danio rerio, Gene Ontology annotations

Catalysis of the reaction: beta-nicotinamide D-ribonucleotide + ATP + H+ = diphosphate + NAD+.

Identifier: GO:0000309
Synonyms: ATP:nicotinamide-nucleotide adenylyltransferase activity
Parent terms: is a adenylyltransferase activity
Aspect: molecular function
Evidence codes: IBA biological aspect of ancestor; IEA electronic annotation; ISS sequence or structural similarity

Genes annotated directly (3):
- nmnat2 (nicotinamide nucleotide adenylyltransferase 2): enables, IEA; ISS; IBA
- nmnat1 (nicotinamide nucleotide adenylyltransferase 1): enables, IEA; IBA
- nmnat3 (nicotinamide nucleotide adenylyltransferase 3): enables, IEA; IBA
